Phenotype: abnormal eye muscle morphology
Species: Mus musculus
Database: Mouse Genome Informatics, Mammalian Phenotype annotations of single-gene genotypes
Description: any structural anomaly of the muscles of the eye
Identifier: MP:0003686
Parent terms: is a abnormal eye morphology; is a abnormal muscle morphology
Child terms with annotated genes: abnormal intraocular muscle morphology (1); abnormal extraocular muscle morphology (6); abnormal eye muscle topology (2); absent eye muscles (5); abnormal orbicularis oculi muscle morphology (2)

Genes whose perturbation gives this phenotype (38):
- Actn4 (actinin alpha 4): Actn4<tm1a(EUCOMM)Wtsi>/Actn4<tm1a(EUCOMM)Wtsi>
- Atg16l1 (autophagy related 16 like 1): Atg16l1<tm1a(EUCOMM)Wtsi>/Atg16l1<tm1a(EUCOMM)Wtsi>
- Atp11a (ATPase, class VI, type 11A): Atp11a<tm1a(KOMP)Wtsi>/Atp11a<tm1a(KOMP)Wtsi>
- B9d2 (B9 protein domain 2): B9d2<tm1a(EUCOMM)Wtsi>/B9d2<tm1a(EUCOMM)Wtsi>
- Celf4 (CUGBP, Elav-like family member 4): Celf4<tm1a(EUCOMM)Wtsi>/Celf4<tm1a(EUCOMM)Wtsi>
- Chtop (chromatin target of PRMT1): Chtop<tm1a(EUCOMM)Wtsi>/Chtop<tm1a(EUCOMM)Wtsi>
- Cirsr (corepressor of RBPJ and splicing regulator): Cir1<tm3a(KOMP)Wtsi>/Cir1<tm3a(KOMP)Wtsi>
- Col4a2 (collagen, type IV, alpha 2): Col4a2<em1(IMPC)Wtsi>/Col4a2<em1(IMPC)Wtsi>
- Coro1c (coronin, actin binding protein 1C): Coro1c<tm1a(KOMP)Wtsi>/Coro1c<tm1a(KOMP)Wtsi>
- D930028M14Rik (RIKEN cDNA D930028M14 gene): D930028M14Rik<tm1a(EUCOMM)Wtsi>/D930028M14Rik<tm1a(EUCOMM)Wtsi>
- Ehbp1l1 (EH domain binding protein 1-like 1): Ehbp1l1<tm1a(EUCOMM)Wtsi>/Ehbp1l1<tm1a(EUCOMM)Wtsi>
- Gas2l2 (growth arrest-specific 2 like 2): Gas2l2<tm1a(KOMP)Wtsi>/Gas2l2<tm1a(KOMP)Wtsi>
- Gm5544 (predicted gene 5544): Gm5544<tm1a(KOMP)Wtsi>/Gm5544<tm1a(KOMP)Wtsi>
- H13 (histocompatibility 13): H13<tm1b(KOMP)Wtsi>/H13<tm1b(KOMP)Wtsi>
- Hmgxb3 (HMG box domain containing 3): Hmgxb3<tm1a(EUCOMM)Wtsi>/Hmgxb3<tm1a(EUCOMM)Wtsi>
- Kifbp (kinesin family binding protein): Kifbp<tm1a(KOMP)Wtsi>/Kifbp<tm1a(KOMP)Wtsi>
- Ltap1 (lipid transport auxiliary protein 1): 4933434E20Rik<tm1a(EUCOMM)Wtsi>/4933434E20Rik<tm1a(EUCOMM)Wtsi>
- Man2b1 (mannosidase 2, alpha B1): Man2b1<tm1Psa>/Man2b1<tm1Psa> PMID:10400983
- Morc2a (microrchidia 2A): Morc2a<em1(IMPC)Wtsi>/Morc2a<em1(IMPC)Wtsi>
- Mybphl (myosin binding protein H-like): Mybphl<tm1a(KOMP)Wtsi>/Mybphl<tm1a(KOMP)Wtsi>
- Nsun2 (NOL1/NOP2/Sun domain family member 2): Nsun2<tm1a(EUCOMM)Wtsi>/Nsun2<tm1a(EUCOMM)Wtsi>
- Pdzk1 (PDZ domain containing 1): Pdzk1<tm2b(EUCOMM)Wtsi>/Pdzk1<tm2b(EUCOMM)Wtsi>
- Pitx2 (paired-like homeodomain transcription factor 2): Pitx2<tm1Sac>/Pitx2<tm1Sac> PMID:10498698
- Polb (polymerase (DNA directed), beta): Polb<tm1a(KOMP)Wtsi>/Polb<tm1a(KOMP)Wtsi>
- Prrc2b (proline-rich coiled-coil 2B): Prrc2b<tm1a(EUCOMM)Wtsi>/Prrc2b<tm1a(EUCOMM)Wtsi>
- Psph (phosphoserine phosphatase): Psph<tm1a(EUCOMM)Hmgu>/Psph<tm1a(EUCOMM)Hmgu>
- Rala (Ras like proto-oncogene A): Rala<tm1a(EUCOMM)Wtsi>/Rala<tm1a(EUCOMM)Wtsi>
- Rpgrip1l (Rpgrip1-like): Rpgrip1l<tm1a(EUCOMM)Wtsi>/Rpgrip1l<tm1a(EUCOMM)Wtsi>
- Rundc1 (RUN domain containing 1): Rundc1<tm1b(EUCOMM)Wtsi>/Rundc1<tm1b(EUCOMM)Wtsi>
- Setd5 (SET domain containing 5): Setd5<tm1a(EUCOMM)Wtsi>/Setd5<+>
- Sh3pxd2a (SH3 and PX domains 2A): Sh3pxd2a<tm1b(EUCOMM)Wtsi>/Sh3pxd2a<tm1b(EUCOMM)Wtsi>
- Smg9 (SMG9 nonsense mediated mRNA decay factor): Smg9<tm1b(EUCOMM)Wtsi>/Smg9<tm1b(EUCOMM)Wtsi>
- Ssr2 (signal sequence receptor, beta): Ssr2<tm1b(EUCOMM)Wtsi>/Ssr2<tm1b(EUCOMM)Wtsi>
- Tbc1d20 (TBC1 domain family, member 20): Tbc1d20<em1Djsi>/Tbc1d20<em1Djsi> PMID:25476608
- Tcf7l2 (transcription factor 7 like 2, T cell specific, HMG box): Tcf7l2<tm1a(EUCOMM)Wtsi>/Tcf7l2<tm1a(EUCOMM)Wtsi>
- Traf6 (TNF receptor-associated factor 6): Traf6<tm2a(EUCOMM)Wtsi>/Traf6<tm2a(EUCOMM)Wtsi>
- Xpnpep1 (X-prolyl aminopeptidase (aminopeptidase P) 1, soluble): Xpnpep1<tm1a(KOMP)Wtsi>/Xpnpep1<tm1a(KOMP)Wtsi>
- Zmynd11 (zinc finger, MYND domain containing 11): Zmynd11<em1(IMPC)Wtsi>/Zmynd11<em1(IMPC)Wtsi>

Further genes annotated to more specific terms (10):
Ryr1 Otx2 Kif21a Tmem106b Brd2 Foxf2 Tgfa Myf6 Chst11 Myf5
